GO Biological Process 2026
Organism: Homo sapiens
Source: Enrichr
Each entry lists genes annotated to a Gene Ontology biological process.

## Regulation of Oligodendrocyte Progenitor Proliferation (GO:0070445)
Genes: CNTF, CNTFR, GDPD2, LRP2, PTPRZ1, SIRT2

## Regulation of Osteoclast Development (GO:2001204)
Genes: FBN1, FBXW7, LILRB1, LTF, NOTCH2, SIGLEC15, TYROBP

## Regulation of Osteoclast Proliferation (GO:0090289)
Genes: GREM1, NMB, NMBR, OCSTAMP, PHF7, TNFAIP3

## Regulation of Oxidoreductase Activity (GO:0051341)
Genes: IL1B, LEP, MT3, OXA1L, PRDX5, SZT2

## Regulation of Peptidase Activity (GO:0052547)
Genes: A2ML1, ECM1, EPPIN, PRSS22, RCN3, SVBP

## Regulation of Peptide Secretion (GO:0002791)
Genes: CD74, FFAR2, FFAR3, NPY2R, PYY

## Positive Regulation of Blood-Brain Barrier Permeability (GO:1905605)
Genes: ANGPT1, OCLN, TJP1, TJP2, TJP3

## Regulation of Phosphatidylinositol Biosynthetic Process (GO:0010511)
Genes: HTR2A, HTR2B, HTR2C, PDGFA, PDGFB

## Regulation of Phospholipid Biosynthetic Process (GO:0071071)
Genes: ABCA2, CHP1, FABP3, SCP2, XBP1

## Regulation of Phospholipid Metabolic Process (GO:1903725)
Genes: ABCA3, DNAJC19, GNB3, MFSD2A, PHB2, SCP2

## Regulation of Phospholipid Transport (GO:2001138)
Genes: ABCA3, ABCB4, CETP, DBI, PITPNM2, PRAP1, PRELID1, TRIAP1

## Regulation of Organ Growth (GO:0046620)
Genes: DUSP6, LATS1, LATS2, PTEN, SOD1, WWC1, WWC2, WWC3

## Regulation of Plasma Cell Differentiation (GO:1900098)
Genes: CR1, DDRGK1, IL10, IL2, XBP1

## Positive Regulation of Hemopoiesis (GO:1903708)
Genes: IL13RA1, IL2, IL2RA, IL2RB, IL2RG, IL4, IL4R

## Regulation of Plasma Membrane Repair (GO:1905684)
Genes: AHNAK, ANXA2, MYH9, RAB3A, S100A10, SYTL4

## Regulation of Platelet-Derived Growth Factor Receptor-Alpha Signaling Pathway (GO:2000583)
Genes: ADIPOQ, CBL, CBLB, IFT20, PHF14

## Regulation of Podosome Assembly (GO:0071801)
Genes: CSF2, FSCN1, HCK, IL5, KIF9, TNF

## Regulation of Positive Chemotaxis (GO:0050926)
Genes: ANGPT2, CDH13, F2RL1, F3, F7, KDR, NTRK3, VEGFA

## Regulation of Post-Transcriptional Gene Silencing by Regulatory ncRNA (GO:1900368)
Genes: CUL4A, CUL4B, DCAF12, DDB1, PUM1, PUM2, RBX1

## Regulation of Postsynapse Assembly (GO:0150052)
Genes: ARHGAP32, ARHGAP33, CPEB3, CYFIP2, DOCK1, RHOG

## Regulation of Postsynaptic Density Organization (GO:1905874)
Genes: ABI3, CASKIN1, CRIPT, LILRB2, LRFN4, LRRC4B

## Regulation of Potassium Ion Import (GO:1903286)
Genes: ANK2, ATP1B1, ATP1B2, ATP1B3, DLG1, STK39

## Uridine Transmembrane Transport (GO:0015862)
Genes: SLC28A1, SLC28A2, SLC28A3, SLC29A1, SLC29A2, SLC29A3

## Oncostatin-M-mediated Signaling Pathway (GO:0038165)
Genes: CTF1, IL6ST, JAK1, JAK2, LIFR, OSM, OSMR, STAT3

## Regulation of Primary miRNA Processing (GO:2000634)
Genes: BMP4, IL6, LIN28B, STAT3, TGFB1

## Cardiac Muscle Cell Proliferation (GO:0060038)
Genes: BMP10, DIPK2A, NDRG4, TGFB2, TGFBR3

## Regulation of Protein Deubiquitination (GO:0090085)
Genes: DNAJB2, FAM170A, ITCH, OTUD4, TANK, TNIP1, TRIM21, ZC3H12A

## Regulation of Protein ADP-ribosylation (GO:0010835)
Genes: BANF1, HPF1, PUM3, SPINDOC, XRCC1

## Regulation of Protein K48-linked Ubiquitination (GO:0061945)
Genes: BIRC2, GABARAP, IP6K2, PPIA, TCF25, TRIM44

## Regulation of Protein Acetylation (GO:1901983)
Genes: BMAL1, CEP295, MAGEA2, SIRT1, XBP1

## Regulation of IP-10 Production (GO:0071658)
Genes: DHX35, LILRB4, MAVS, OAS1, OAS3

## Regulation of Protein Folding (GO:1903332)
Genes: DNAJB1, DNAJB2, GRN, HSPA5, METTL21A, PDCD5, PDCL3, POFUT2

## Regulation of Protein Localization to Cell Cortex (GO:1904776)
Genes: EPB41, EPB41L2, GNAI1, GPSM2, NUMA1, PLK1, SAPCD2

## Regulation of Protein Localization to Cell-Cell Junction (GO:0150106)
Genes: CTNND1, DSG2, PECAM1, VCL, ZDHHC7

## Regulation of Protein Localization to Ciliary Membrane (GO:1903567)
Genes: ARRB1, EFCAB7, GRK2, IFT27, LZTFL1

## Regulation of Protein Localization to Cilium (GO:1903564)
Genes: CCDC66, CCDC88A, CROCC, DRC4, ENTR1, GDI2, GSK3B, LZTFL1

## Regulation of Protein Localization to Endoplasmic Reticulum (GO:1905550)
Genes: AKT1, BTF3, DDRGK1, NACA, RTN4

## Regulation of Protein Localization to Lysosome (GO:0150031)
Genes: AKT1, GPR137B, LAMTOR1, MEAK7, ROCK2

## Regulation of Protein Localization to Microtubule (GO:1902816)
Genes: ABHD17A, ABHD17B, ABHD17C, MAP1A, TTBK2

## Negative Regulation of Oxidative Phosphorylation (GO:0090324)
Genes: ACTN3, ETFRF1, MLDHR, MLXIPL, PPIF

